# fungal-type cell wall polysaccharide biosynthetic process (GO:0051278)

Organism: Saccharomyces cerevisiae
Source: YeastEnrichr library GO Biological Process 2018
Set type: genes annotated to a Gene Ontology biological process

Genes (23):
- BCH1 (exomer complex subunit)
- BCH2 (Bch2p)
- BMH1 (14-3-3 family protein BMH1)
- BMH2 (14-3-3 family protein BMH2)
- BUD7 (exomer complex subunit)
- CHS3 (chitin synthase CHS3)
- CHS6 (Chs6p)
- CHS7 (Chs7p)
- CWH41 (mannosyl-oligosaccharide glucosidase)
- GAS1 (1,3-beta-glucanosyltransferase GAS1)
- GAS2 (1,3-beta-glucanosyltransferase)
- GAS3 (putative 1,3-beta-glucanosyltransferase)
- GAS4 (1,3-beta-glucanosyltransferase)
- GAS5 (1,3-beta-glucanosyltransferase)
- GFA1 (glutamine--fructose-6-phosphate transaminase (isomerizing) GFA1)
- KAR2 (Hsp70 family ATPase KAR2)
- KRE5 (Kre5p)
- PCM1 (phosphoacetylglucosamine mutase PCM1)
- ROT2 (glucan 1,3-alpha-glucosidase ROT2)
- SKT5 (Skt5p)
- YEA4 (Yea4p)
- YMR084W (putative glutamine--fructose-6-phosphate transaminase)
- YMR085W (uncharacterized protein)
